MSpaap
Caenorhabditis elegans, WormBase anatomy annotations

embryonic cell

Identifier: WBbt:0005878
Parent terms: is a embryonic cell

Genes expressed here (6):
- egl-18 (Putative transcription factor egl-18): WBPaper00004833
- egl-43 (Zinc finger protein egl-43): WBPaper00044190
- elt-6 (Transcription factor elt-6): WBPaper00004833
- hlh-2 (Helix-loop-helix protein hlh-2): WBPaper00002826
- med-1 (GATA-type domain-containing protein): WBPaper00004636
- pha-4 (Defective pharyngeal development protein 4): WBPaper00040986; WBPaper00003134

Genes expressed here: WBPaper00040986 (27):
- nfyb-1 (Nuclear transcription factor Y subunit nfyb-1)
- myrf-2 (Myelin regulatory factor homolog 2, N-terminal)
- dsl-1 (Delta-like protein dsl-1)
- swsn-7 (ARID domain-containing protein;SWI/SNF chromatin remodeling complex subunit swsn-7)
- mml-1 (BHLH domain-containing protein;Protein WBSCR14 homolog)
- mep-1 (MOG interacting and ectopic P-granules protein 1)
- dpl-1 (Transcription factor dpl-1)
- B0310.2 (C2H2-type domain-containing protein;Putative zinc finger protein B0310.2)
- irx-1 (Putative iroquois-class homeodomain protein irx-1)
- ceh-43 (Homeobox domain-containing protein;Homeobox protein ceh-43)
- tbx-11 (Putative T-box protein 11)
- hmg-1.2 (High mobility group protein 1.2)
- ref-2 (Zinc finger transcription factor ref-2)
- sdz-38 (C2H2-type domain-containing protein)
- moe-3 (CCCH-type zinc finger protein moe-3)
- C25D7.10 (TPT domain-containing protein)
- egl-27 (Egg-laying defective protein 27;GATA-type domain-containing protein)
- cnd-1 (Neurogenic differentiation factor 1)
- F16B12.6 (DUF7747 domain-containing protein)
- pbrm-1 (Bromo domain-containing protein;HMG box domain-containing protein)
- glp-1 (glp-1/Notch intracellular domain)
- sma-9 (Transcription factor sma-9)
- end-1 (GATA-type domain-containing protein)
- T22C8.3 (C2H2-type domain-containing protein)
- lsy-27 (Zinc finger protein lsy-27)
- lin-13 (Zinc finger protein lin-13)
- gadr-1 (pseudo)
